Kinase: NEK2 (NIMA related kinase 2)
Species: Homo sapiens
Database: KEA3, PTMsigDB library
Content: substrates from PTMsigDB

Substrates (10):
- CEP250 (centrosomal protein 250)
- CNTROB (centrobin, centriole duplication and spindle assembly protein)
- DVL3 (dishevelled segment polarity protein 3)
- FANCA (FA complementation group A)
- NDC80 (NDC80 kinetochore complex component)
- NEK2 (NIMA related kinase 2)
- NPM1 (nucleophosmin 1)
- PPP1CC (protein phosphatase 1 catalytic subunit gamma)
- SGO1 (shugoshin 1)
- TRIOBP (TRIO and F-actin binding protein)
